Organism: Drosophila melanogaster
Source: Alliance of Genome Resources disease annotations
Evidence codes: IEA electronic annotation

Associated genes (1):
- Ror (Ror): implicated via orthology, IEA based on ROR1 (Hsa)

Disease: autosomal recessive nonsyndromic deafness 108
An autosomal recessive nonsyndromic deafness that has material basis in homozygous mutation in the ROR1 gene on chromosome 1p31.
Identifier: DOID:0080263
Synonyms: autosomal recessive deafness 108; DFNB108; HEARING LOSS, AUTOSOMAL RECESSIVE 108; ROR1-RELATED CONDITION
Parent terms: is a autosomal recessive nonsyndromic deafness
